GO term: negative regulation of T cell extravasation
Species: Mus musculus
Database: Gene Ontology annotations
Description: Any process that stops, prevents or reduces the frequency, rate or extent of T cell extravasation.
Identifier: GO:2000408
Synonyms: negative regulation of T lymphocyte extravasation; negative regulation of T-cell extravasation; negative regulation of T-lymphocyte extravasation
Parent terms: is a negative regulation of cellular extravasation; is a negative regulation of T cell migration; is a regulation of T cell extravasation
Regulates: negatively regulates T cell extravasation
Aspect: biological process
Evidence codes: IGI genetic interaction

Genes annotated directly (1):
- Il27ra (interleukin 27 receptor, alpha): involved in, IGI with Ldlr (occurs in T-helper 17 cell; happens during artery morphogenesis) PMID:22927332
